3rd branchial arch mesenchyme
Mus musculus, Alliance of Genome Resources curated wild-type expression

Identifier: EMAPA:16402
Parent terms: is a branchial arch mesenchyme; part of 3rd branchial arch
Child terms with annotated genes: 3rd branchial arch mesenchyme derived from head mesoderm (3); 3rd branchial arch mesenchyme derived from neural crest (13)
Aspect: anatomical structure

Genes expressed here (34):
- Bmp4 (bone morphogenetic protein 4): (TS15, knock-in reporter) PMID:16517216; (TS19, knock-in reporter) PMID:16517216
- Cxcl12 (C-X-C motif chemokine ligand 12): (TS17, RNA in situ) PMID:26755698
- Dlx2 (distal-less homeobox 2): (TS15, RNA in situ) PMID:8098616; (TS16, RNA in situ) PMID:8098616
- Ece1 (endothelin converting enzyme 1): (TS17, RNA in situ) PMID:9649553
- Edn1 (endothelin 1): (TS15, RNA in situ) PMID:8575440
- Ednra (endothelin receptor type A): (TS15, RNA in situ) PMID:9449664; (TS17, RNA in situ) PMID:9649553
- Foxc1 (forkhead box C1): (TS17, knock-in reporter) PMID:10479458
- Gata3 (GATA binding protein 3): (TS16, RNA in situ) PMID:10631184
- Hand2 (heart and neural crest derivatives expressed 2): (TS17, RNA in situ) PMID:10625532
- Hoxa1 (homeobox A1): (TS15, RNA in situ) PMID:1688181
- Hoxa3 (homeobox A3): (TS17, RNA in situ) PMID:7635047; (TS15, RNA in situ) PMID:7903601
- Hoxb3 (homeobox B3): (TS15, RNA in situ) PMID:1582411
- Igsf8 (immunoglobulin superfamily, member 8): (TS17, RNA in situ) PMID:12595239
- Il17rd (interleukin 17 receptor D): (TS16, RNA in situ) PMID:11960706
- Itgb1 (integrin beta 1 (fibronectin receptor beta)): (TS14, immunohistochemistry) PMID:29471585
- Kitl (kit ligand): (TS15, RNA in situ) PMID:7536655
- Larp1 (La ribonucleoprotein 1, translational regulator): (TS17, RNA in situ) PMID:10878606
- Map3k5 (mitogen-activated protein kinase kinase kinase 5): (TS17, RNA in situ) PMID:17602894; (TS15, RNA in situ) PMID:17602894
- Meox1 (mesenchyme homeobox 1): (TS19, immunohistochemistry) PMID:9032023
- Mmp2 (matrix metallopeptidase 2): (TS17, RNA in situ) PMID:1373140
- Msx1 (msh homeobox 1): (TS18, RNA in situ) PMID:9106164
- Msx2 (msh homeobox 2): (TS17, RNA in situ) PMID:18849531
- Myod1 (myogenic differentiation 1): (TS17, RNA in situ) PMID:15385444
- Nkx2-6 (NK2 homeobox 6): (TS16, RNA in situ) PMID:9486544
- Nog (noggin): (TS15, knock-in reporter) PMID:16517216; (TS17, knock-in reporter) PMID:16517216
- Pbx1 (pre B cell leukemia homeobox 1): (TS17, immunohistochemistry) PMID:15581866
- Pbx3 (pre B cell leukemia homeobox 3): (TS17, RNA in situ) PMID:16434237
- Ptch1 (patched 1): (TS15, RNA in situ) PMID:15680353; (TS19, RNA in situ) PMID:15680353
- Ptprc (protein tyrosine phosphatase receptor type C): (TS16, immunohistochemistry) PMID:10631184; (TS18, immunohistochemistry) PMID:10631184
- Rhob (ras homolog family member B): (TS15, RNA in situ) PMID:10906464
- Spry2 (sprouty RTK signaling antagonist 2): (TS16, RNA in situ) PMID:11960706
- Tbx1 (T-box 1): (TS15, RNA in situ) PMID:8853987; (TS17, RNA in situ) PMID:15652707; 2 more
- Tes (testin LIM domain protein): (TS17, RNA in situ) PMID:14516664
- Trim71 (tripartite motif-containing 71): (TS17, immunohistochemistry) PMID:20824311

Further genes annotated to more specific terms (10):
Traf4, Daam1, Tcf21, Foxc2, Notch1, Crabp1, Efemp1, Plxna2, Tfap2a, Hoxb2
